Organism: Mus musculus (genes given as human orthologs)
Source: ChEA3, literature ChIP-seq library
Content: genes bound by the factor in one published ChIP-seq study

Putative targets (1146):
AAAS, AARSD1, ABCB10, ABCE1, ABCF1, ABHD11, ABTB1, ACADS, ACAT1, ACBD4, ACBD5, ACBD6, ACHE, ACLY, ACOT11, ACP5, ACSL5, ACSS1, ACTG1, ACTL6A, ADD3, ADGRG1, ADI1, ADIPOR1, ADK,
ADPGK, ADPRH, ADPRS, ADRA2B, ADRB2, AFF1, AGGF1, AGPAT5, AIFM1, AK3, AKAP13, AKAP7, AKT1, ALAS2, ALDH18A1, ALDH2, ALDH9A1, ALDOA, ALG8, ALYREF, AMIGO3, AMPD2, ANK1, ANKRD13A, ANKRD27,
ANKRD52, ANKRD9, ANP32A, AP1B1, AP1S1, AP2A1, AP3S1, APBB1IP, APOA1, AQP1, ARF3, ARF6, ARFGAP3, ARHGAP45, ARHGEF1, ARHGEF12, ARID1A, ARID3B, ARL5A, ARPC1B, ARPP19, ARRB2, ARRDC2, ASB1, ASH2L,
ASNS, ASNSD1, ASRGL1, ATAD1, ATAD3A, ATG4D, ATG9A, ATIC, ATP1B2, ATP2B4, ATP5MC2, ATP5MK, ATP5PF, ATP5PO, ATP6V0E1, ATP6V1H, ATXN10, AVEN, BAK1, BAZ1A, BBS7, BCAP31, BCAT2, BCL2L1, BHLHE40,
BLMH, BLVRB, BOP1, BRD2, BRMS1, BRPF3, BSCL2, BST2, BTG2, BTRC, BYSL, BZW1, CAD, CADM3, CALM3, CALR, CAND1, CAPZA1, CAPZB, CAT, CCDC106, CCDC86, CCHCR1, CCND2, CCNDBP1,
CCNE1, CCNG1, CCNH, CCRL2, CCT3, CCT4, CCT5, CD24, CD44, CD63, CD82, CDC20, CDC25B, CDC26, CDC37, CDC42SE1, CDCA7, CDCA7L, CDK2AP1, CDK9, CDKL1, CDKN2C, CDT1, CEBPZ, CENPF,
CEP76, CETN3, CFDP1, CFL1, CHAC2, CHAF1A, CHCHD1, CHCHD2, CHCHD4, CHD2, CHD4, CHERP, CHURC1, CLIC1, CLINT1, CLK3, CLN8, CLNS1A, CLPP, CMTM7, CNBP, CNIH1, CNN2, CNOT10, CNOT9,
COA3, COLGALT1, COPA, COPB1, COPG1, COPS4, COPS6, COPS8, COPS9, COQ7, CORO1A, CORO1C, COX7A2L, COX8A, COXFA4, CPEB4, CRAT, CREG1, CRIP1, CS, CSK, CST3, CSTB, CSTF1, CSTF2,
CTNNBL1, CTSF, CTSZ, CUEDC2, CUL1, CUL4B, CUTA, CXXC1, CYB5B, CYBA, CYC1, DALRD3, DAPK2, DAXX, DAZAP1, DBI, DBNL, DCAKD, DCPS, DCTN2, DCTN5, DCTN6, DDHD1, DDX1, DDX23,
DDX24, DDX27, DDX39A, DDX46, DDX49, DDX54, DENND1A, DEPDC1B, DERA, DGKZ, DHCR24, DIS3, DLK1, DLST, DMTN, DNAJA2, DNAJB13, DNAJB3P, DNAJB4, DNAJB6, DNAJC15, DNAJC4, DNASE1L1, DPH5, DPM3,
DRAP1, DROSHA, DTD1, DTNB, DTYMK, DUSP8, DYNLL2, DYRK3, E2F2, E2F6, EBNA1BP2, ECD, ECH1, ECSIT, EEF1A1, EEF1G, EEF2, EFHD2, EGFL7, EHBP1L1, EHMT2, EI24, EIF1B, EIF2AK1, EIF2B4,
EIF2B5, EIF2S1, EIF4B, EIF4E, EIF4EBP1, EIF4EBP2, EIF4G1, EIF4H, EIF5A, EIF5A2, ELAC2, ELAVL1, ELOF1, ELP3, EMD, EMP3, ENO1, EPB41, EPB42, EPRS1, ERAL1, ERGIC1, ERH, ERO1A, ESF1,
ETFB, EVI5, EXOC6, EXOSC2, EXOSC3, EXOSC5, EXOSC6, EXOSC7, EXT2, EZH1, EZH2, FASTKD4, FBL, FBXL14, FBXL15, FBXL3, FBXL6, FBXO34, FCF1, FCHO2, FECH, FEM1B, FEN1, FKBP1A, FKBP4,
FN3K, FNTA, FPGS, FRMD4A, FRYL, FTO, FTSJ3, FZD5, FZR1, GABARAPL2, GABBR2, GADD45A, GALK1, GALNT10, GALNT2, GART, GCLM, GCNT1, GCSH, GEMIN5, GET3, GFAP, GFM1, GFUS, GGA1,
GHITM, GMPR, GMPS, GNA12, GNAI2, GNG10, GOLT1B, GOT1, GOT2, GPAA1, GPHRB, GPR146, GPR150, GRAP2, GRB10, GRINA, GRK2, GSTO1, GTF2F2, GTF2I, GTF3A, GTPBP2, GUSB, GYG1, GYPA,
H1-0, H2AC4, H2AC6, H2BC11, H2BC7, H3-3A, HACD3, HACE1, HADH, HAGH, HARS1, HAX1, HBA1, HBB, HDAC1, HDAC11, HDAC2, HDAC3, HEATR3, HELLS, HEMGN, HERC1, HIBADH, HINT1, HIPK1,
HIRA, HK1, HM13, HMBS, HMGA1, HMGB3, HMGCL, HMOX1, HNRNPLL, HSBP1, HSD17B4, HSF1, HSPA14, HSPA4, HSPA9, HSPBAP1, HTATSF1, HUWE1, IARS1, IBTK, ICAM4, IDE, IDH2, IDH3B, IFNGR1,
IFT140, IGF2, IGFBP4, IKBKG, IKZF1, ILF2, ILF3, ILKAP, IMP4, INPP5D, INTS10, INTS6L, IPO11, IPO7, ISG20L2, ISYNA1, ITM2B, ITSN1, JAGN1, JOSD2, KARS1, KCTD10, KCTD9, KDELR2, KHDRBS1,
KHSRP, KLF3, KLHDC3, KLHL23, KLHL25, KLHL7, KPNA2, KRTCAP2, LARS1, LCP1, LDB1, LDHA, LEO1, LGALS1, LGMN, LIG1, LMAN1, LMAN2, LMNB1, LMO4, LONP1, LOXL2, LPIN2, LRP10, LRPPRC,
LRRC59, LSG1, LSM12, LSM2, LSM5, LSM6, LTV1, LY6E, LYAR, LYPLA2, MACROH2A1, MAFG, MAFK, MAGOH, MAP4K5, MAPK8IP3, MAPRE2, MARS1, MBD3, MCM10, MCM2, MCM3, MCM4, MCM5, MCM7,
MDH1, MDH2, MED12, MED4, MED8, METAP1, METTL2A, MGLL, MGST3, MICAL3, MICU2, MIF, MINPP1, MKI67, MKNK2, MMEL1, MNS1, MORF4L2, MPHOSPH10, MPP1, MPP2, MPPE1, MPST, MRPL11, MRPL13,
MRPL14, MRPL15, MRPL27, MRPL28, MRPL3, MRPL33, MRPL34, MRPL37, MRPL38, MRPL49, MRPL54, MRPS10, MRPS14, MRPS17, MRPS2, MRPS24, MRPS27, MRPS28, MRPS30, MRPS9, MSH2, MSN, MST1, MT1A, MTA1,
MTAP, MTHFD1L, MTX1, MXD1, MXD3, MXI1, MYB, MYC, MYH9, MYL6, MYO1D, NAA15, NABP2, NANS, NAP1L1, NAP1L4, NAPRT, NASP, NAT10, NAXE, NBR1, NCLN, NCOA5, NCOA7, NDUFA10,
NDUFA12, NDUFA5, NDUFAB1, NDUFB10, NDUFB3, NDUFS2, NDUFS8, NEDD8, NFE2, NFU1, NGDN, NIFK, NMD3, NME2, NME4, NME6, NMT1, NOC3L, NOL10, NOL6, NOL9, NOLC1, NOP53, NPEPL1, NPRL3,
NQO1, NR1I4, NRGN, NSD1, NSMCE4A, NT5C, NT5C2, NT5C3A, NT5DC2, NUBP2, NUCLEOLIN, NUDCD1, NUDCD2, NUDT1, NUDT16L1, NUDT21, NUDT3, NUP160, NUP188, NUP205, NUP37, NUP85, NUP93, NUSAP1, NVL,
NXT1, OAT, ORC3, ORC5, OTUB2, OTUD4, OXA1L, OXCT1, PA2G4, PABPN1, PAF1, PALS2, PAQR3, PARK7, PARN, PARP1, PARP16, PARP2, PBX2, PCMTD2, PDCD11, PDCD2, PDIA4, PDK1, PDZK1IP1,
PEBP1, PELP1, PEPD, PFAS, PFDN1, PFDN5, PFDN6, PFKL, PFKM, PFN1, PGD, PGK1, PHB1, PHF10, PHOSPHO1, PHPT1, PIGQ, PIM1, PIP5K1A, PIR, PITPNA, PITPNB, PKHD1L1, PKM, PKN1,
PLD3, PLEK2, PMPCB, PNO1, PNPLA8, PNPO, PODXL, POLD1, POLD2, POLDIP3, POLE2, POLR1G, POLR1H, POLR2E, POLR2F, POLR2H, POLR3E, POM121, POPDC2, POR, PPAN, PPAT, PPIA, PPIE, PPIH,
PPIL1, PPIL3, PPOX, PPP1CA, PPP1CC, PPP1R7, PPP1R9B, PPP2CA, PPP2R2A, PPP2R5D, PPP3R1, PPP5C, PPRC1, PRCC, PRDX2, PRDX6, PREB, PREP, PRIM2, PRKAR1A, PRKCSH, PRMT1, PRMT3, PRNP, PROKR1,
PRPF38A, PRPF6, PRPS2, PRPSAP1, PRRC2A, PRTN3, PSAP, PSAT1, PSD4, PSEN2, PSMA1, PSMA2, PSMA3, PSMA4, PSMA5, PSMB3, PSMB4, PSMB5, PSMB7, PSMC2, PSMC4, PSMC5, PSMD12, PSMD13, PSME1,
PSME2, PTBP1, PTCD3, PTGES3, PTMA, PTOV1, PTPN11, PTPN6, PTPN7, PUS1, PWP1, PYCR2, PYCR3, PYM1, QARS, QDPR, RAB3IL1, RAB7A, RAC2, RAD23A, RAD23B, RAD51, RAE1, RANBP10, RANBP3,
RAP1GDS1, RAPGEF1, RAVER1, RBCK1, RBM19, RBM28, RBM38, RCC1, RCC2, RCL1, REXO2, RFC2, RFC5, RFX2, RGS10, RHD, RIOK2, RNF123, RNF126, RNF130, RNF187, RNPEP, RP9, RPIA, RPL10A,
RPL13A, RPL15, RPL19, RPL24, RPL27, RPL29, RPL3, RPL32, RPL35, RPL37A, RPL4, RPL6, RPL7, RPLP1, RPLP2, RPN1, RPP14, RPP21, RPP30, RPS11, RPS14, RPS16, RPS18, RPS19BP1, RPS23,
RPS24, RPS25, RPS26, RPS27A, RPS28, RPS3, RPS4X, RPS8, RPS9, RRM1, RRN3, RRP15, RRP9, RRS1, RSL1D1, RTCA, RUNX1T1, RUVBL1, RUVBL2, SAE1, SAMM50, SAP18, SAR1A, SAR1B, SARS1,
SAT1, SCAMP3, SCAP, SCARB1, SDHA, SDHB, SDHC, SEC11A, SEC11C, SEC13, SEC23A, SEC24C, SEC61A1, SEMA4B, SENP7, SERBP1, SERTAD2, SERTAD3, SET, SETDB1, SF1, SF3A1, SF3B2, SF3B3, SFXN1,
SGF29, SGTA, SH3BGRL3, SH3BP1, SH3TC2, SH3YL1, SHB, SHMT2, SIVA1, SKIC8, SLC16A10, SLC16A3, SLC19A1, SLC1A5, SLC22A4, SLC25A11, SLC25A13, SLC25A17, SLC25A3, SLC25A37, SLC25A39, SLC25A5, SLC29A1, SLC2A1, SLC2A4,
SLC35H1, SLC38A1, SLC39A8, SLC43A1, SLC4A1, SLC6A9, SLC71A2, SLC7A1, SLC9A8, SMAD2, SMARCA4, SMARCA5, SMARCD2, SMCHD1, SMOX, SMU1, SMYD2, SNAP23, SNCA, SNRPA, SNRPA1, SNRPB, SNRPB2, SNRPC, SNRPD1,
SNRPD2, SNRPE, SNRPF, SNRPG, SNU13, SNW1, SNX15, SNX17, SNX22, SNX6, SORBS1, SORD, SOWAHA, SOX6, SPAG7, SPATA13, SPCS2, SPI1, SPSB3, SPTB, SRA1, SRM, SRP72, SRP9, SRPK1,
SRSF3, SRSF4, SRSF9, SRXN1, SSB, SSBP4, SSH1, SSR1, SSR2, ST3GAL1, ST3GAL5, ST3GAL6, STK3, STMN1, STON2, STT3A, STXBP2, SUCLA2, SUCLG1, SUMO1, SURF1, SURF2, SURF6, SYCE2, SYMPK,
SYNCRIP, SYNJ1, SYT14, TAB3, TAC1, TAF10, TAF12, TAGLN2, TARS1, TARS2, TARS3, TAX1BP1, TBCA, TBCB, TBCEL, TBL1X, TBL3, TCERG1, TCF19, TCF25, TCF7L2, TCOF1, TCP11L2, TEX10, TFDP1,
TFDP2, TGFB1, THAP12, THBS1, THG1L, THOC3, THOC5, THOC7, THOP1, THRA, TIGD3, TIMM23, TIMM44, TIMM50, TIMM9, TIPIN, TK1, TLE5, TMA7, TMBIM4, TMCC2, TMCO6, TMED10, TMED2, TMED9,
TMEM147, TMEM70, TMOD1, TNFRSF14, TNPO1, TNPO3, TOMM40, TOMM7, TOMM70, TOP2B, TPI1, TPM4, TPR, TPST2, TRA2A, TRAK2, TRAPPC3, TRAPPC4, TRAPPC6A, TRIM10, TRIM27, TRIM28, TRIM56, TRIM58, TRMT1,
TSPAN3, TSPAN31, TSPAN33, TSR1, TTC27, TTLL12, TUBA1A, TUT1, TXLNA, TXN2, TXNDC5, TXNRD1, TXNRD2, TYSND1, UBAP1, UBAP2, UBAP2L, UBE2C, UBE2D2, UBE2E1, UBE2E3, UBE2G2, UBE2H, UBE2I, UBE2L6,
UBE2M, UBE2N, UBE2O, UBE2Q2, UBQLN4, UBTF, UCHL3, UCHL5, UCP2, UFC1, UGCG, ULK1, UMPS, UNC119, UNC5CL, UNG, UNKL, UQCR11, UQCRB, UQCRC1, UROD, USP1, USP10, USP39, USP5,
UTP14A, UTP4, VAC14, VAMP5, VANGL1, VARS1, VASP, VDAC1, VIM, VMA22, VPS25, VPS4B, VPS72, WBP1, WBP2, WDR1, WDR12, WDR18, WDR26, WDR4, WDR46, WDR5, WDR6, WDR74, WDR75,
XPA, XPO1, XPO7, YARS2, YBX1, YEATS4, YIF1B, YIPF4, YOD1, YPEL3, YPEL4, YTHDF1, YTHDF2, YWHAG, ZC3H14, ZDHHC14, ZFP36L2, ZMIZ2, ZMPSTE24, ZMYND19, ZYX

Experiment (factor, PMID, method, cell type, species): KLF1 21900194 CHIPSEQ ERYTHROCYTE MOUSE
